Transcription factor: BACH1 (BTB domain and CNC homolog 1)
Species: Homo sapiens
Database: ChEA3 tissue library, ovary
Content: genes co-expressed with the factor in samples of this tissue

Co-expressed genes (300):
LTN1, BNIP3P9, SNRK, GABPA, PIKFYVE, ATM, EPG5, TRDMT1, SACK1A, LMAN1, ZBTB38, ZZZ3, CCDC91, ATF7IP, TMEM247, INSYN2B, LZTFL1, RLIM, RECQL, SKIL, ALG10B, ARMCX1, ARL5A, WDFY1, EDEM3,
RP11-225N10.3, CCDC50, CPED1, ZNF644, NRIP1, MBNL1, RP11-673D15.7, TRIP12, SETX, TEX35, STAM2, OSBPL8, MBL1P, FNDC3A, UGGT1, NRSN1, ATF6, FBXO38, RIF1, MON2, PLLP, BIRC6, AC096921.2, USP34, ZNF354B,
IL1A, FBXL4, PJA2, RPS29P22, GTF2H1, ZNF451, CEP85L, H2BC10, SUCO, UBR1, SSR3, JMJD1C, DNAJC13, SUMO2P14, ELL2, MORC3, FBXL3, RP11-797J4.1, FOXN2, SMPDL3A, COPA, GOLT1B, UHMK1, PPIP5K2, RPL12P24,
RPLP1P13, NEMP2, TIMM9P2, ACAP2, LIN7C, PPEF2, ASCC3, RICTOR, ZMYM2, RP11-793H13.12, PHB1P12, ARHGAP18, SF3B1, NANOGP4, RP11-406H23.5, WDR36, CDK17, ARHGAP12, ALG10, ZNF93, SKIC3, RP11-384A12.1, ITGA6, RP11-792A8.3, ATP11B,
NFU1P2, ZNF680, FAM204CP, ZNF292, PUM2, DCUN1D1, SLC25A46, RP11-3K24.3, RAB3GAP2, RP11-345I18.1, AOX1, KDM5A, PRKACB, TAS2R18P, RP11-508N12.3, ZNF800, RPS3P2, RPS20P15, DYNC1I2, RP11-631M6.3, IL13RA2, GUCY2GP, MB21D2, FERRY3, EIF1AXP2,
USP15, SPRED1, PPP4R2, TPMTP2, HSPA8P19, MTCO3P40, SMURF2, AP005242.1, PTMAP5, MDM2, OPA1, ANTXR2, RASA2, YTHDF3, SP3, RP11-420A21.1, TBC1D15, RPEP1, DIS3, KARS1P1, SLCO1B3, RP11-17G11.1, RP11-1174L13.2, ZNF117, ZNF322,
NUP155, ELP2, ZFR, ESM1, ZNF697, SLC33A1, BBS10, FAR2, IL18RAP, COG3, CH17-78J1.1, RPL21P5, LGALS9DP, DOCK7, NDUFAF4P4, ARFGEF2, CNST, ATP5PBP1, RP11-697E2.6, PIK3R4, VCPIP1, CREBRF, OR52L1, KIDINS220, SPAST,
PGGT1B, PARP8, RP11-332P22.2, TAS2R14, NDUFA8P1, PUS7L, SNRPGP18, RP11-125O5.2, RP11-224O19.4, RP11-541M12.3, SPCS3, H2BC8, KRT125P, CCNT2, FAP, ZFPM2, VEPH1, MAP3K2, PTGES3P1, RP11-521A24.1, ZBTB41, NAMPT, RP11-545J16.1, RP11-627K11.3, SNX13,
KLHL24, RP1-305G21.1, UBE2V2P3, IFIT1B, H2BC12, CCDC80, RRM2B, OR7E41P, PGM2, FNDC3B, P2RY1, KRR1P1, BIRC2, ZNF148, NDUFB5P2, CFAP97, BMPR2, DDO, ERLEC1, PALM2AKAP2, MACF1, RP11-801G16.2, TRAK2, PHIP, VDAC2P1,
BNIP3P40, Z95114.7, RPL7L1P10, RBM12B, AC098817.5, KLF3, IGKV1-13, RP11-201O14.1, ABL2, DPY19L4, LYSMD3, NECAP1, RP11-119H12.1, XXBAC-B476C20.11, RP11-556O9.3, SUPT20HL2, ERBIN, UFL1, ATP13A3, SERP1, SLC30A6, NDUFB4P1, AC098824.6, ERC1, ITCH,
PHC3, TPRKBP2, MBNL2, OR8K4P, RP11-564A8.8, NEK1, ZBTB8OSP1, SDHCP4, AC002519.6, AC115617.2, UGT1A2P, NBR1, IPO11, H3C7, RP11-43P8.2, XPO4, ZNF654, SLC31A1P1, CEACAMP8, KANSL1L, KY, RP11-549B18.3, CDK2AP2P2, FER, DDX6,
PPP1R2, PA2G4P2, LIMK2, PCMTD2, FRMD6, RP11-829H16.5, ZBED6, RP11-290D2.5, CD46, TBC1D23, THADA, FASTKD2, RP5-1059H15.1, RP11-342L8.2, ARHGAP42P2, RP11-181C21.4, CEP97, RP11-491H9.4, RP5-1163L11.2, PBRM1, HIPK3, CTD-2207L17.1, RP11-677M14.6, SLC38A11, PARP4
